microRNA set: Kdm5c
Species: Mus musculus
Database: miEAA, TransmiR Transcription factors precursor

microRNAs (4):
mmu-mir-6236 mmu-mir-5620 mmu-mir-6418 mmu-mir-101c
